# immunodeficiency 123 with HPV-related verrucosis

Organism: Homo sapiens
Source: GenCC gene-disease validity submissions

Genes (1):
- CD28 (CD28 molecule): limited (autosomal recessive, Ambry Genetics); moderate (autosomal recessive, ClinGen) PMID:34214472 PMID:41805718

Identifier: MONDO:0971177
